Organism: Mus musculus
Source: miEAA, GO Annotations indirect mature

microRNAs (4):
mmu-miR-1892, mmu-miR-26a-5p, mmu-miR-26b-5p, mmu-miR-5120

microRNA set: positive regulation of reverse cholesterol transport (GO:1903064)
